Organism: Homo sapiens
Source: Enrichr library Enrichr Users Contributed Lists 2020
Set type: gene lists contributed by users
Resource: https://maayanlab.cloud/Enrichr

Genes (31):
ADAMTS2, BAIAP2, C1QTNF4, CDK18, CELF4, CXXC4, DNAJB1, DST, HLF, HPCAL4, HSPA1B, HSPB1, KLHDC3, LUZP2, MAP1A, MARCKS, NDUFAF6, NFASC, NR1D2, OGFRL1, PCLO, PEA15, PEG10, RPL13, SEM1,
SVIP, TENM1, TPT1, TPT1P8, UNC5C, ZNF706

Set: ADAD vs control exitarory cells upregulater
